Organism: Saccharomyces cerevisiae S288C
Source: Gene Ontology annotations
Aspect: cellular component
Evidence codes: IDA direct assay

Genes annotated directly (3):
- CDC48 (AAA family ATPase CDC48): part of, IDA PMID:31509741
- NPL4 (nuclear protein localization protein 4): part of, IDA PMID:31509741
- UFD1 (polyubiquitin-binding protein UFD1): part of, IDA PMID:31509741

Further genes annotated to more specific terms (11):
HCS1 POL1 POL12 POL3 POL31 POL32 PRI1 PRI2 RFA1 RFA2 RFA3

GO term: replisome
A multi-component enzymatic machine at the replication fork which mediates DNA replication. Includes DNA primase, one or more DNA polymerases, DNA helicases, and other proteins.
Identifier: GO:0030894
Parent terms: is a protein-DNA complex; part of replication fork
Child terms with annotated genes: nuclear replisome (11)
